Low urinary cyclic AMP response to PTH administration
Homo sapiens, Human Phenotype Ontology gene annotations

Identifier: HP:0003456
Parent terms: is a Abnormality of urine homeostasis

Genes with this phenotype in their diseases (3):
- STX16 (syntaxin 16): pseudohypoparathyroidism type 1B (OMIM:603233); Pseudohypoparathyroidism type 1B (ORPHA:94089, very frequent)
- GNAS-AS1 (GNAS antisense RNA 1): pseudohypoparathyroidism type 1B (OMIM:603233)
- GNAS (GNAS complex locus): pseudohypoparathyroidism type 1C (OMIM:612462); pseudohypoparathyroidism type 1B (OMIM:603233); pseudohypoparathyroidism type 1A (OMIM:103580); 3 more
